Organism: Rattus norvegicus
Source: Gene Ontology annotations
Aspect: biological process
Evidence codes: ISO sequence orthology

Genes annotated directly (1):
- Matn1 (matrilin 1): acts upstream of or within, ISO

GO term: growth plate cartilage chondrocyte morphogenesis
The process in which the structures of a chondrocyte in the growth plate cartilage are generated and organized.
Identifier: GO:0003429
Parent terms: is a growth plate cartilage morphogenesis; is a chondrocyte morphogenesis; part of growth plate cartilage chondrocyte differentiation
